endodermal cell fate specification
Rattus norvegicus, Gene Ontology annotations

The cell fate determination process that results in a cell becoming capable of differentiating autonomously into an endoderm cell in an environment that is neutral with respect to the developmental pathway; upon specification, the cell fate can be reversed.

Identifier: GO:0001714
Synonyms: endoderm cell fate specification
Parent terms: is a cell fate specification; part of endodermal cell fate commitment
Aspect: biological process
Evidence codes: IBA biological aspect of ancestor; IEA electronic annotation; ISO sequence orthology

Genes annotated directly (2):
- Eomes (eomesodermin): acts upstream of or within, ISO | involved in, IBA
- Sox17 (SRY-box transcription factor 17): involved in, IEA; ISO

Genes annotated directly: acts upstream of or within, ISO (4):
Nanog, Pou5f1, Sox2, Hnf1b
